response to paraquat
Mus musculus, Gene Ontology annotations

Any process that results in a change in state or activity of a cell or an organism (in terms of movement, secretion, enzyme production, gene expression, etc.) as a result of a paraquat stimulus.

Identifier: GO:1901562
Parent terms: is a response to chemical
Aspect: biological process
Evidence codes: IMP mutant phenotype; ISO sequence orthology

Genes annotated directly (2):
- Abcg2 (ATP binding cassette subfamily G member 2 (Junior blood group)): acts upstream of or within, IMP (occurs in heart) PMID:24727496
- Casp1 (caspase 1): involved in, ISO
